Organism: Mus musculus
Source: miEAA, miRPathDB GO Biological process mature

microRNAs (7):
mmu-miR-148a-3p, mmu-miR-148b-3p, mmu-miR-152-3p, mmu-miR-1927, mmu-miR-1960, mmu-miR-582-5p, mmu-miR-7a-5p

microRNA set: chloride transport
